# adult thermosensory neuron

Organism: Drosophila melanogaster
Source: Alliance of Genome Resources curated wild-type expression

Any adult neuron that is capable of some detection of temperature stimulus that is part of thermoception.

Genes expressed here (3):
- Ir21a (Ionotropic receptor 21a): (adult stage, in situ reporter) PMID:27161501
- Ir25a (Ionotropic receptor 25a): (adult stage, in situ reporter) PMID:27161501
- Ir40a (Ionotropic receptor 40a): (adult stage, in situ reporter) PMID:27161501

Further genes annotated to more specific terms (9):
brv1, ChAT, esg, Gr28a, Gr28b, Ir93a, pdm2, Tmc, TrpA1

Identifier: FBbt:00051293
Synonyms: adult TRN
Parent terms: is a thermosensory neuron; is a adult sensory neuron
Child terms with annotated genes: neuron of aristal sensillum (8); AC thermosensory neuron (3); non-aristal sensory neuron VP3 (1)
